Organism: Homo sapiens
Source: Probes & Drugs

Targets (4):
- ST14 (ST14 transmembrane serine protease matriptase): biochemical pActivity 6.03
- PLAU (plasminogen activator, urokinase): biochemical pActivity 4.84
- PRMT1 (protein arginine methyltransferase 1): biochemical pActivity 4.28
- F2 (coagulation factor II, thrombin): biochemical pActivity 6.65

Compound: HEXAMIDINE
